sugar transmembrane transporter activity
Xenopus laevis, Gene Ontology annotations

Enables the transfer of a sugar from one side of a membrane to the other. A sugar is any member of a class of sweet, water-soluble, crystallizable carbohydrates, which are the monosaccharides and smaller oligosaccharides.

Identifier: GO:0051119
Parent terms: is a carbohydrate transmembrane transporter activity
Child terms with annotated genes: monosaccharide transmembrane transporter activity (13)
Aspect: molecular function
Evidence codes: IEA electronic annotation; ISS sequence or structural similarity

Genes annotated directly (1):
- slc50a1.L (solute carrier family 50 (sugar efflux transporter), member 1 L homeolog): enables, IEA; ISS

Further genes annotated to more specific terms (13):
slc2a7.L fdft1.L slc5a9.L slc45a1.L slc2a4.L fdft1.S slc2a11.L slc2a9l.L slc2a9.L slc2a9l.S slc2a2.S slc2a2.L slc60a2.S
